# EPO Receptor Signaling

Organism: Homo sapiens
Source: miEAA, miRPathDB WikiPathways mature

microRNAs (40):
hsa-miR-105-5p, hsa-miR-1178-3p, hsa-miR-1255a, hsa-miR-1255b-5p, hsa-miR-125a-5p, hsa-miR-125b-5p, hsa-miR-126-3p, hsa-miR-132-3p, hsa-miR-135a-5p, hsa-miR-141-3p, hsa-miR-142-5p, hsa-miR-145-5p, hsa-miR-155-5p, hsa-miR-196b-3p, hsa-miR-196b-5p, hsa-miR-19a-3p, hsa-miR-200a-3p, hsa-miR-223-3p, hsa-miR-23b-3p, hsa-miR-27a-3p, hsa-miR-28-5p, hsa-miR-29b-1-5p, hsa-miR-34a-5p, hsa-miR-365a-3p, hsa-miR-371b-3p,
hsa-miR-378a-3p, hsa-miR-429, hsa-miR-451a, hsa-miR-4763-5p, hsa-miR-4789-3p, hsa-miR-4789-5p, hsa-miR-494-3p, hsa-miR-550a-3p, hsa-miR-6085, hsa-miR-6789-3p, hsa-miR-6813-5p, hsa-miR-6834-5p, hsa-miR-6894-3p, hsa-miR-7-5p, hsa-miR-9-3p
